Organism: Homo sapiens
Source: Harmonizome dataset GO Cellular Component Annotations
Set type: cellular component
Association: gene-cellular component associations from curated gene annotations
Measurement: association by literature curation

Genes (7):
DDX1, RTCB, RTRAF, TSLIG1, TSLIG2, TSLIG3A, TSLIG3B

Gene set: trna-splicing ligase complex
A protein complex that catalyzes the ligation of cleaved pre-tRNAs by directly joining spliced tRNA halves to mature-sized tRNAs by incorporating the precursor-derived splice junction phosphate into the mature tRNA as a canonical 3',5'-phosphodiester. (Gene Ontology, GO_0072669)
Link: http://amigo.geneontology.org/amigo/term/GO:0072669
